GO term: regulation of muscle filament sliding
Species: Sus scrofa
Database: Gene Ontology annotations
Description: Any process that modulates the frequency, rate or extent of muscle filament sliding.
Identifier: GO:0032971
Parent terms: is a regulation of muscle contraction; is a regulation of intracellular transport; is a regulation of actin filament-based movement
Regulates: regulates muscle filament sliding
Child terms with annotated genes: regulation of muscle filament sliding speed (1)
Aspect: biological process
Evidence codes: IEA electronic annotation

Genes annotated directly (1):
- MYLK2 (myosin light chain kinase 2): involved in, IEA

Further genes annotated to more specific terms (1):
TNNC1
